# t56-vastus-lateralis_male_4w

Organism: Rattus norvegicus (genes given as human orthologs)
Source: Harmonizome dataset MoTrPAC Rat Endurance Exercise Training
Set type: tissue sample
Association: gene-tissue sample association by differential expression of gene across tissue samples
Measurement: gene expression by RNA-seq

rat tissue sample identified by [tissue]_[sex]_[age in weeks] (Molecular Transducers of Physical Activity Consortium)

High expression (1):
- MAP1LC3A (microtubule associated protein 1 light chain 3 alpha)

Low expression (2):
- CILP (cartilage intermediate layer protein)
- FBLN1 (fibulin 1)
